GO term: tRNA (guanosine(34)-2'-O-ribose)-methyltransferase activity
Species: Schizosaccharomyces pombe
Database: Gene Ontology annotations
Description: Catalysis of the reaction: guanosine(34) in tRNA + S-adenosyl-L-methionine = 2'-O-methylguanosine(34) in tRNA + H+ + S-adenosyl-L-homocysteine.
Identifier: GO:0106340
Synonyms: tRNA (guanosine(34)-2'-O)-methyltransferase activity
Parent terms: is a tRNA (guanine) methyltransferase activity
Aspect: molecular function
Evidence codes: IBA biological aspect of ancestor; IEA electronic annotation; IMP mutant phenotype; ISS sequence or structural similarity

Genes annotated directly (1):
- trm7 (tRNA 2'-O-ribose methyltransferase): enables, IMP (has input SPOM_SPATRNAPHE.01) PMID:25404562; ISS; IBA; IEA
